# Posterior Y-sutural cataract

Organism: Homo sapiens
Source: Human Phenotype Ontology gene annotations

A type of sutural cataract in which the opacity follows the posterior Y suture.

Genes with this phenotype in their diseases (3):
- CRYBA1 (crystallin beta A1): cataract 10 multiple types (OMIM:600881)
- SEC23A (SEC23 homolog A, COPII component): craniolenticulosutural dysplasia (OMIM:607812, 4/4); Craniolenticulosutural dysplasia (ORPHA:50814, very frequent)
- NHS (NHS actin remodeling regulator): Nance-Horan syndrome (OMIM:302350)

Identifier: HP:0008031
Synonyms: Posterior Y-sutural cataracts
Parent terms: is a Sutural cataract
